Compounds and their targets, DrugCentral
Organism: Salmonella enterica subsp. enterica serovar Westhampton

clavulanic acid: Beta-lactamase (blaCTX-M-53; pIC50 8; enzyme)
tazobactam: Beta-lactamase (blaCTX-M-53; pIC50 8.66; enzyme)
